# PMC10063822-Table4.xlsx-sheet1-Table S4 Common Up And Down-Regulated DEGs Across Ten Cancer Cell Lines With CR Treatment

Organism: Homo sapiens
Source: Enrichr library Rummagene signatures
Set type: gene sets mined from supplementary tables of open-access papers
Resource: https://rummagene.com/

Labelled up (201):
P4HA2, PSPN, PIK3CD, ECSIT, RIN1, MMP17, IKBKG, GRINA, TLN1, DOK1, WDR81, ATG9A, SACK1G, ZDHHC24, BCAP31, CYP1A1, KLHDC3, BLVRB, STYXL1, BCKDK, GDF15, PLEKHF1, NUCB1, SND1, RELL2,
SLC35E4, QSOX1, UBXN6, OTUD5, PANX2, ZMAT5, ELF4, ALG1L2, LRSAM1, DOCK6, VPS51, FAM234A, WNT7B, NSMF, GRAMD1A, MOB3A, SQSTM1, NHERF2, PEX6, RAP1GAP, PRKD2, UBTD1, INPPL1, CHPF2, CTSD,
TNFRSF1A, SNX33, PGD, COQ8B, SRXN1, KIF3C, EEF2, ST3GAL4, DCTN1, PLD3, ITPKC, FAH, SYMPK, CERCAM, MAPRE3, PRICKLE3, FLNB, DHCR7, SLC16A3, TSKU, RAB4B, CERS5, MAD1L1, PLIN3, EIF3F,
TRPM4, HTRA2, G6PD, CIAO3, PDLIM7, EPHX1, HSF1, OTUB2, BIN1, NQO2, SH2B2, MFSD12, NECAB3, QPCTL, MAMSTR, ATG2A, NR1H2, LIMK1, EXOC7, GPRIN1, MPDU1, EEF1A2, AIFM2, PGLS, DDRGK1,
ECHS1, ZER1, ERGIC3, RPL18A, RXRB, UNC45A, EDC3, HPCAL1, ANGPTL4, TALDO1, VRK3, NATD1, EPN1, CCM2, NOP53, ILRUN, APC2, VAT1, ITGA5, SNX8, OSGIN1, ATG4D, HS1BP3, SBF1, RPUSD3,
ABHD4, TKT, PNPLA6, AHCY, SELENOO, PINK1, LMTK3, BSG, MVD, ZNF672, HMOX1, NHP2, ABHD8, KLHL21, TTLL4, TNFSF9, WASF2, ADA, PTOV1, IRF5, VEGFB, MAP2K2, JUND, TMED1, FLYWCH1,
ALDOC, AIP, AKAP8L, RPL13, EIF2B4, RPS5, MARCHF9, LEMD2, JAGN1, POLL, ARHGEF1, STXBP2, MRPL10, NFKBIL1, ATP6AP1, B4GALNT1, NCLN, ASPHD1, NLE1, PEX16, RPAP1, WBP2, GMIP, ARAP1, PELP1,
EEFSEC, EIF3G, TNIP1, DIRAS1, PALM, ACSF3, IGSF8, FKBP8, PELI3, ZSWIM4, ALG1, MED16, TICAM1, CPTP, TOM1, MIER2, TIMP1, CUEDC2, AK1, RPL18, SLC43A2, MVP, EHD2, RPL8, EXOC3,
KCNAB2

Study: PMC10063822
